Osteoblasts, Synovium
Mus musculus, singleCellBase

Papers: Distinct fibroblast subsets drive inflammation and damage in arthritis
Tissue: Synovium

Markers, PMID 31142839 (7):
Bglap, Sp7, Alpl, Ostn, Bglap2, Runx2, Omd
